Lepus townsendii: curated Gene Ontology annotations
Source: UniProt-GOA
Evidence codes: ISS sequence or structural similarity

mitochondrial inner membrane (cellular component, GO:0005743)
- MT-CYB (Cytochrome b): located in, ISS
